Organism: Homo sapiens
Source: DisGeNET, all sources
Class: Disease or Syndrome

Score 0.3 or more (1):
- CARD14 (caspase recruitment domain family member 14)

Score below 0.1, mostly text-mined (31):
PRNP, EGF, IL17A, RELA, SYT1, TNF, IL37, IL23A, GORASP1, WNK1, APP, C4BPA, CAT, GAD1, HSPA4, IL1B, IL6, CNTN3, PIK3CA, PIK3CB, PIK3CD, PIK3CG, MAPK3, PRDX2, TGFB1,
VEGFA, ABCB6, CNMD, IL36RN, IL22, COPD

Disease: Pityriasis Rubra Pilaris
UMLS: C0032027
